# Warburg micro syndrome 4

Organism: Saccharomyces cerevisiae S288C
Source: Alliance of Genome Resources disease annotations
Evidence codes: IEA electronic annotation

A Warburg micro syndrome that has material basis in autosomal recessive inheritance of homozygous or compound heterozygous mutation in the TBC1D20 gene on chromosome 20p13.

Associated genes (1):
- GYP8 (GTPase-activating protein GYP8): implicated via orthology, IEA based on TBC1D20 (Hsa), Tbc1d20 (Mmu)

Identifier: DOID:0110719
Synonyms: micro syndrome 4; WARBM4
Parent terms: is a Warburg micro syndrome
